defense response to tumor cell
Mus musculus, Gene Ontology annotations

Reactions triggered in response to the presence of a tumor cell that act to protect the cell or organism.

Identifier: GO:0002357
Parent terms: is a response to tumor cell; is a defense response
Aspect: biological process
Evidence codes: IBA biological aspect of ancestor; IDA direct assay; IEA electronic annotation; IMP mutant phenotype; ISO sequence orthology

Genes annotated directly (4):
- Prf1 (perforin 1 (pore forming protein)): involved in, IMP PMID:8164737; IBA
- Plk5 (polo like kinase 5): involved in, IDA PMID:21245385; ISO
- Dlec1 (deleted in lung and esophageal cancer 1): involved in, ISO
- Abi3 (ABI family member 3): involved in, IDA PMID:21223585; IEA; ISO

Genes annotated directly: involved in, IEA; ISO (7):
- Dapk1 (death associated protein kinase 1)
- Klf4 (Kruppel-like transcription factor 4 (gut))
- Laptm5 (lysosomal-associated protein transmembrane 5)
- Prdx2 (peroxiredoxin 2)
- Rbms3 (RNA binding motif, single stranded interacting protein)
- Rela (Rela proto-oncogene, NFKB subunit)
- Spi1 (Spi-1 proto-oncogene)
